# Arthrogryposis multiplex congenita

Organism: Homo sapiens
Source: Enrichr library Rare Diseases AutoRIF ARCHS4 Predictions
Set type: genes associated with a disease
Resource: https://amp.pharm.mssm.edu/geneshot/

Genes (200):
AC013461.1, ACO2, ACTA1, ACTN2, ACTN3, ADSS1, AGL, ALPK3, AMPD1, ANKRD2, ANKRD23, ANKRD52, APOBEC2, ARHGEF17, ASB10, ASB2, ASB5, ATP2A1, ATP2A2, BIN1, C10orf71, CA3, CACNA1S, CACNB1, CACNG1,
CALML6, CAND2, CAP2, CASQ1, CAVIN4, CDC42BPB, CH17-472G23.4, CKM, CKMT2, CLIC5, CMYA5, COQ8A, CORO6, COX6A2, CRAT, CSRP3, CTIF, DAB2IP, DAG1, DCAF6, DES, DHRS7C, DUSP13B, DVL1, ENO3,
FBP2, FBXO40, FHL1, FHL3, FITM1, FXYD1, FYCO1, GPC1, GYS1, H6PD, HDLBP, HHATL, HJV, HSPB2, HSPB2-C11orf52, HSPB6, HSPB8, ITGA7, JPH2, KCNJ12, KIF13A, KIF1C, KLHL31, KLHL38, KLHL40,
KLHL41, LAMB2, LAMC1, LDB3, LDHD, LMOD2, LRP1, LRRC14B, LRRC20, LRRC39, MAP4, MAST2, MB, MFN2, MPRIP, MYADML2, MYBPC1, MYBPC2, MYF6, MYH1, MYH2, MYL1, MYL11, MYL3, MYLK2,
MYO18A, MYO18B, MYOM1, MYOM2, MYOM3, MYOT, MYOZ1, MYPN, NDST1, NEB, NFE2L1, NFIX, NOMO1, NRAP, NT5C1A, OBSCN, OGDH, OPTN, PACSIN3, PDE4DIP, PDLIM3, PEBP4, PERM1, PFKFB1, PFKM,
PGAM2, PGM1, PLPP7, PPDPFL, PPP1R3A, PPP1R3C, PRKACA, PRKAG3, PROB1, PYGM, RBM24, RP11-766F14.2, RPL3L, RPL7P3, RTN2, RYR1, SAMD4A, SCN4A, SEMA6C, SETD7, SGCA, SGCG, SH3BGR, SH3PXD2A, SHISA4,
SLC12A4, SLC20A2, SLC25A4, SLN, SMCO1, SMPX, SMTNL1, SMTNL2, SMYD1, SNTA1, SPEG, SPTBN1, SRL, SRPK3, STAC3, STBD1, STYXL2, SVIL, SYNM, SYNPO, SYPL2, TAOK2, TCAP, TCEA3, TEAD1,
TMEM38A, TMEM52, TMOD4, TNNC1, TNNC2, TNNI1, TNNI2, TNNT1, TNNT3, TOM1L2, TPM2, TRDN, TRIM54, TSPAN9, TTN, TXLNB, UCP3, UNC45B, USP13, VGLL2, XIRP2, YBX3, ZBTB47, ZC3H7B, ZCCHC24
